PITX1 (paired like homeodomain 1)
Homo sapiens, ChEA3 tissue library, urinary

Content: genes co-expressed with the factor in samples of this tissue

Co-expressed genes (300):
KRT4, FABP12, RHOV, CYMP, KRT15, LGALS7B, RP11-61D1.2, RP11-347H15.1, CASP1P2, SLC25A5P4, S100A9, PRYP3, HES2, HR, GABRQ, VSNL1, BARX2, S100A8, LY6D, PRY, PGLYRP3, SMCP, RP11-368J22.2, FOXN1, AC007742.3,
ELOCP26, DUX4L7, CDY5P, CDY9P, SACK1C, KRT13, DUX4L8, CALML3, LGI3, ZNF750, SFN, CARD18, GBP6, PKP1, DUX4L20, DUX4L22, DUX4L23, DUX4L24, RPS2P25, ADH7, RNASEH2CP1, GM2AP1, DSG3, LYPD3, TRIM29,
KRT5, FABP5P7, OTOP3, CYCSP6, H3C4, CT45A10, AC010677.5, RPL31P53, HS3ST6, CRYBG2, TMEM79, P2RY2, AC012078.2, PGBDF, RP11-191A15.1, CLEC2A, RP11-373A6.1, OR7M1P, H3C11, NRARP, FXYD6P1, CRABP2, RARG, SH3PXD2A, NOTCH1,
REEP4, RP11-754I20.1, NMU, FABP5, ZNF385A, FOXL2, MMP28, HSPB1, SULT2B1, KRT16, KCNK7, RP1-20N18.10, ANXA1, VN1R21P, ALOX15B, DSP, CELSR2, DBX2, TP53AIP1, PRSS12, CARS1P2, TINCR, RP11-432M8.17, SAGE1, CICP19,
CAPNS1P1, BICD2, CSTA, GUCY2D, GJB5, SPRR2C, SERPINB3, ANXA8L1, RP13-362E11.3, RIPK3, USH1G, SOX15, PITPNM3, TBCD, CARD17P, DSC3, TRIM49D2, RP11-471M2.4, NECTIN1, TRIM49, KRT6B, DUOX1, PKP3, CERS3, ZNF185,
TMEM229B, LAD1, TMPRSS11A, MSGN1, SLC9A3P2, CAMSAP1, RP11-432M8.11, SLC1A3, CYSRT1, TRIM53AP, ARSFP1, ZBTB7C, TFAP2E, FUT3, ANXA8, MYH1, PRYP2, TRIM49C, CLCA3P, RHOD, KLK11, CDC42EP1, MREG, TRIM53CP, IPPK,
FXYD5, A2ML1, NCK2, VPS18, CASP1, GM2A, CUL9, RP11-432M8.9, PCDHB8, RP1-85D24.1, ZBTB7B, GALNT5, MALL, MYH4, CT45A5, RP11-48O20.5, LRATD1, SMARCE1P2, IRX5, TTC22, MICALL1, PRAMEF34P, ALDH3B2, JUP, OR4A1P,
ZNF219, H1-5, MAB21L4, ACTG1P12, TRIM51BP, ADCY7, PRICKLE3, KRT6C, S100A12, SYTL1, RP11-572H4.1, PGLYRP4, CTC-830E23.1, FAT2, TRIM48, PACSIN3, SSU72P6, RP11-539E17.3, FZD10, HEBP2, EPHA1, MKNK2, CIMAP2, TRIM51G, INPP5D,
WNT10A, ATP2A1, CENPW, DUOXA1, NOTCH3, ARHGEF37, PLEKHN1, RP11-554D14.4, RAPGEFL1, CDCA4P2, PGD, RP11-69L16.6, TTLL12, RNF19BPX, RYR1, SCGB1A1, ABTB3, RAB7B, OLFM4, TRIM49B, NBEAL2, TAS2R60, CLDN7, RP11-321E2.13, MBD3L3,
KLK12, PERP, PHLDA3, MBD3L2, SYT7, CAPNS2, TAS2R62P, RP13-177J6.1, RP13-177J6.2, RAB3D, TRIM43B, ACTG1P10, S100A14, NIBAN2, PRAMEF12, AC087651.1, CDC42BPG, PRAMEF8, S100A16, SACK1G, RP6-60B16.1, TECR, CTC-458A3.1, TNK1, H3C12,
SERPINB12, EPHB3, PRAMEF13, PRAMEF7, LEUTX, PRAMEF15, SERPINB1, BCL11A, DEFB126, RP11-143E21.1, H3-4, PRAMEF11, GPC1, SSU72L5, RP11-432M8.12, CRYGFP, MPP7, RP11-131M6.3, MBD3L5, MYH13, PRAMEF4, GAS2L2, PRAMEF28P, ARHGEF19, AC004951.5,
PRAMEF2, MUC21, SPRR1B, AQP3, UBTFL7, PCDHGB1, RP11-432M8.13, HK1, MN1, ADAMTSL5, INPP1, PPL, ASPG, NXPH4, TPD52L1, CLTB, DUSP7, SRRM3, DDX3P3, DSC2, ANKRD30BL, CTB-25J19.1, LRP1, RP11-758M4.3, RP11-152F13.13
